Gene class: Disease related genes (part 2 of 2)
Species: Homo sapiens
Database: Human Protein Atlas

Genes, continued:
MADD, MAF, MAFA, MAFB, MAG, MAGED2, MAGEL2, MAGI2, MAGT1, MAK, MALT1, MAML2, MAMLD1, MAN1B1, MAN2B1, MAN2C1, MANBA, MAOA, MAP1B, MAP2K1, MAP2K2, MAP2K3, MAP3K1, MAP3K20, MAP3K7,
MAP3K9, MAPK1, MAPK10, MAPK12, MAPK8IP1, MAPK8IP3, MAPKAPK3, MAPKAPK5, MAPKBP1, MAPRE2, MAPT, MARCHF6, MARK1, MARK3, MARS1, MARS2, MARVELD2, MAS1, MASP1, MASP2, MAST1, MASTL, MAT1A, MATN3, MATR3,
MAX, MBD4, MBD5, MBNL1, MBOAT7, MBP, MBTD1, MBTPS1, MBTPS2, MC1R, MC2R, MC4R, MCCC1, MCCC2, MCEE, MCF2, MCF2L2, MCFD2, MCIDAS, MCM10, MCM2, MCM3AP, MCM4, MCM5, MCM8,
MCM9, MCOLN1, MCPH1, MCTP2, MDFIC, MDH1, MDH2, MDM2, MDM4, MEAF6, MECOM, MECP2, MECR, MED12, MED12L, MED13, MED13L, MED17, MED23, MED25, MED27, MEF2A, MEF2C, MEFV, MEGF10,
MEGF8, MEI1, MEIOB, MEIS2, MELK, MEN1, MEOX1, MERTK, MESD, MESP2, MET, METTL13, METTL23, METTL27, METTL5, MEX3C, MFAP5, MFF, MFHAS1, MFN2, MFRP, MFSD2A, MFSD8, MGAT2, MGME1,
MGP, MIA2, MIA3, MIB1, MICB, MICOS13, MICU1, MID1, MID2, MIEF2, MIF, MINPP1, MIP, MIPEP, MIPOL1, MITF, MKKS, MKRN3, MKS1, MLC1, MLF1, MLH1, MLH3, MLIP, MLLT1,
MLLT10, MLLT11, MLLT3, MLLT6, MLPH, MLXIPL, MLYCD, MMAA, MMAB, MMACHC, MMADHC, MME, MMP13, MMP14, MMP19, MMP2, MMP20, MMP21, MMP3, MMP9, MMRN1, MMUT, MN1, MNS1, MNX1,
MOCOS, MOCS1, MOCS2, MOG, MOGS, MORC2, MOV10L1, MPC1, MPDU1, MPDZ, MPEG1, MPI, MPIG6B, MPL, MPLKIP, MPO, MPST, MPV17, MPZ, MPZL2, MRAP, MRAP2, MRAS, MRE11, MRM2,
MRPL12, MRPL3, MRPL44, MRPS14, MRPS16, MRPS2, MRPS22, MRPS23, MRPS25, MRPS28, MRPS34, MRPS7, MRTFA, MRTFB, MS4A1, MSH2, MSH3, MSH4, MSH5, MSH6, MSI2, MSL3, MSLN, MSMB, MSMO1,
MSN, MSR1, MSRB3, MST1R, MSTN, MSTO1, MSX1, MSX2, MT-ATP6, MT-ATP8, MT-CO1, MT-CO2, MT-CO3, MT-CYB, MT-ND1, MT-ND2, MT-ND3, MT-ND4, MT-ND4L, MT-ND5, MT-ND6, MTA1, MTAP, MTCP1, MTFMT,
MTHFD1, MTHFR, MTHFS, MTM1, MTMR14, MTMR2, MTO1, MTOR, MTPAP, MTR, MTRFR, MTRR, MTTP, MTUS1, MTX2, MUC1, MUC5B, MUC7, MUSK, MUTYH, MVD, MVK, MXI1, MXRA5, MYBPC1,
MYBPC3, MYC, MYCN, MYD88, MYF5, MYG1, MYH10, MYH11, MYH14, MYH2, MYH3, MYH6, MYH7, MYH8, MYH9, MYL1, MYL11, MYL2, MYL3, MYL4, MYL9, MYLK, MYLK2, MYMK, MYMX,
MYO15A, MYO18B, MYO1E, MYO1F, MYO3A, MYO5A, MYO5B, MYO6, MYO7A, MYO9A, MYO9B, MYOC, MYOCD, MYOD1, MYOF, MYORG, MYOT, MYOZ2, MYPN, MYRF, MYSM1, MYT1L, NAA10, NAA15, NAA20,
NACC1, NADK2, NADSYN1, NAGA, NAGLU, NAGPA, NAGS, NALCN, NANOS1, NANS, NARS1, NARS2, NAV3, NAXD, NAXE, NBAS, NBEA, NBEAL2, NBN, NCAPD2, NCAPD3, NCAPG2, NCAPH, NCDN, NCF1,
NCF2, NCF4, NCKAP1L, NCKIPSD, NCOA1, NCOA2, NCOA4, NCSTN, NDE1, NDNF, NDP, NDRG1, NDST1, NDUFA1, NDUFA10, NDUFA11, NDUFA12, NDUFA13, NDUFA2, NDUFA6, NDUFA8, NDUFA9, NDUFAF1, NDUFAF2, NDUFAF3,
NDUFAF4, NDUFAF5, NDUFAF6, NDUFAF7, NDUFAF8, NDUFB10, NDUFB11, NDUFB3, NDUFB8, NDUFB9, NDUFC2, NDUFS1, NDUFS2, NDUFS3, NDUFS4, NDUFS6, NDUFS7, NDUFS8, NDUFV1, NDUFV2, NEB, NECAP1, NECTIN1, NECTIN4, NEDD4L,
NEFH, NEFL, NEK1, NEK10, NEK2, NEK8, NEK9, NEMF, NEU1, NEUROD1, NEUROD2, NEUROG3, NEXMIF, NEXN, NF1, NF2, NFASC, NFE2L2, NFIA, NFIB, NFIX, NFKB1, NFKB2, NFKBIA, NFS1,
NFU1, NGF, NGLY1, NHEJ1, NHERF1, NHLH2, NHLRC1, NHLRC2, NHP2, NHS, NIN, NIPA1, NIPAL4, NIPBL, NKAIN2, NKAP, NKX2-1, NKX2-5, NKX2-6, NKX3-2, NKX6-2, NLGN1, NLGN3, NLGN4X, NLRC4,
NLRP1, NLRP12, NLRP5, NLRP7, NME8, NMNAT1, NNT, NOBOX, NOD2, NODAL, NOG, NOL3, NONO, NOP10, NOP56, NOS1AP, NOS3, NOTCH1, NOTCH2, NOTCH2NLA, NOTCH2NLB, NOTCH2NLC, NOTCH3, NOVA2, NOX1,
NPAS3, NPC1, NPC2, NPHP1, NPHP3, NPHP4, NPHS1, NPHS2, NPM1, NPPA, NPR2, NPR3, NPRL2, NPRL3, NPSR1, NR0B1, NR0B2, NR1H4, NR2E3, NR2F1, NR2F2, NR3C1, NR3C2, NR4A2, NR4A3,
NR5A1, NRAS, NRCAM, NRG1, NRIP1, NRL, NRROS, NRTN, NRXN1, NSD1, NSD2, NSD3, NSDHL, NSF, NSMCE2, NSMCE3, NSMF, NSRP1, NSUN2, NSUN3, NSUN5, NT5C2, NT5C3A, NT5E, NTF4,
NTHL1, NTN1, NTNG2, NTRK1, NTRK2, NTRK3, NUAK2, NUBPL, NUDT2, NUP107, NUP133, NUP155, NUP160, NUP188, NUP205, NUP214, NUP37, NUP62, NUP85, NUP88, NUP93, NUP98, NUS1, NUTM1, NXN,
NYX, OARD1, OAS1, OAT, OBSCN, OBSL1, OCA2, OCLN, OCRL, ODAD1, ODAD2, ODAD3, ODAD4, ODAPH, ODC1, OFD1, OGDHL, OGG1, OGT, OLIG2, OLR1, OPA1, OPA3, OPCML, OPHN1,
OPLAH, OPN1LW, OPN1MW, OPN1SW, OPTN, ORAI1, ORC1, ORC4, ORC6, ORMDL3, OSBPL2, OSGEP, OSMR, OSTM1, OTC, OTOA, OTOF, OTOG, OTOGL, OTUD5, OTUD6B, OTULIN, OTX2, OVOL2, OXCT1,
OXR1, P2RX2, P2RY12, P3H1, P3H2, P4HA2, P4HB, P4HTM, PABPN1, PACS1, PACS2, PADI3, PADI4, PADI6, PAFAH1B1, PAH, PAICS, PAK1, PAK2, PAK3, PALB2, PALLD, PAM16, PANK2, PANK4,
PANX1, PAPPA2, PAPSS2, PARD3, PARK7, PARN, PARP9, PARS2, PATL2, PATZ1, PAX1, PAX2, PAX3, PAX4, PAX5, PAX6, PAX7, PAX8, PAX9, PBRM1, PBX1, PC, PCARE, PCBD1, PCCA,
PCCB, PCDH11Y, PCDH12, PCDH15, PCDH19, PCDHGC4, PCGF2, PCK1, PCK2, PCLO, PCM1, PCNA, PCNT, PCSK1, PCSK9, PCYT1A, PCYT2, PDCD1, PDCD10, PDE10A, PDE11A, PDE1C, PDE2A, PDE3A, PDE4D,
PDE4DIP, PDE6A, PDE6B, PDE6C, PDE6D, PDE6G, PDE6H, PDE8B, PDGFB, PDGFRA, PDGFRB, PDGFRL, PDHA1, PDHA2, PDHB, PDHX, PDK3, PDP1, PDSS1, PDSS2, PDX1, PDXK, PDYN, PDZD7, PEPD,
PER2, PER3, PERCC1, PERP, PET100, PET117, PEX1, PEX10, PEX11B, PEX12, PEX13, PEX14, PEX16, PEX19, PEX2, PEX26, PEX3, PEX5, PEX6, PEX7, PFKM, PFN1, PGAM2, PGAP1, PGAP2,
PGAP3, PGBD5, PGK1, PGM1, PGM3, PHACTR1, PHC1, PHEX, PHF1, PHF21A, PHF23, PHF6, PHF8, PHGDH, PHIP, PHKA1, PHKA2, PHKB, PHKG2, PHOX2A, PHOX2B, PHYH, PHYKPL, PI4KA, PIBF1,
PICALM, PIDD1, PIEZO1, PIEZO2, PIGA, PIGB, PIGC, PIGF, PIGG, PIGH, PIGK, PIGL, PIGM, PIGN, PIGO, PIGP, PIGQ, PIGS, PIGT, PIGU, PIGV, PIGW, PIGY, PIK3C2A, PIK3CA,
PIK3CD, PIK3CG, PIK3R1, PIK3R2, PIK3R5, PIKFYVE, PINK1, PIP5K1C, PISD, PITPNM3, PITRM1, PITX1, PITX2, PITX3, PIWIL1, PJVK, PKD1, PKD1L1, PKD2, PKDCC, PKHD1, PKLR, PKP1, PKP2, PLA2G4A,
PLA2G5, PLA2G6, PLA2G7, PLAA, PLAG1, PLAGL1, PLAT, PLAU, PLCB1, PLCB3, PLCB4, PLCD1, PLCE1, PLCG2, PLCH1, PLCZ1, PLD1, PLD3, PLEC, PLEKHG2, PLEKHG5, PLEKHM1, PLG, PLIN1, PLK1,
PLK4, PLN, PLOD1, PLOD2, PLOD3, PLP1, PLPBP, PLS1, PLS3, PLVAP, PLXNA1, PMFBP1, PML, PMM2, PMP2, PMP22, PMPCA, PMPCB, PMS2, PMVK, PNKD, PNKP, PNLDC1, PNLIP, PNP,
PNPLA1, PNPLA2, PNPLA3, PNPLA4, PNPLA6, PNPLA8, PNPO, PNPT1, POC1A, POC1B, POF1B, POFUT1, POGLUT1, POGZ, POLA1, POLD1, POLE, POLG, POLG2, POLH, POLQ, POLR1A, POLR1B, POLR1C, POLR1D,
POLR3A, POLR3B, POLR3F, POLR3GL, POLR3K, POLRMT, POMC, POMGNT1, POMGNT2, POMK, POMP, POMT1, POMT2, PON1, POP1, POPDC1, POPDC3, POR, PORCN, POT1, POU1F1, POU2AF1, POU3F3, POU4F1, POU4F3,
POU6F2, PPA2, PPARG, PPCS, PPIB, PPIL1, PPIP5K2, PPM1D, PPM1F, PPM1K, PPOX, PPP1CB, PPP1R12A, PPP1R15B, PPP1R21, PPP1R3A, PPP2CA, PPP2R1A, PPP2R2B, PPP2R3C, PPP2R5D, PPP3CA, PPT1, PQBP1, PRCC,
PRCD, PRDM1, PRDM12, PRDM13, PRDM16, PRDM5, PRDM6, PRDM8, PRDX3, PREPL, PRF1, PRG4, PRICKLE1, PRICKLE2, PRICKLE3, PRIM1, PRIMPOL, PRKACA, PRKACB, PRKACG, PRKAG2, PRKAR1A, PRKAR1B, PRKCD, PRKCG,
PRKCH, PRKCSH, PRKD1, PRKDC, PRKG1, PRKG2, PRKN, PRKRA, PRKX, PRLR, PRMT7, PRNP, PROC, PRODH, PROK2, PROKR2, PROM1, PROP1, PRORP, PROS1, PRPF3, PRPF31, PRPF4, PRPF6, PRPF8,
PRPH, PRPH2, PRPS1, PRR12, PRRT2, PRRX1, PRSS1, PRSS12, PRSS37, PRSS56, PRTN3, PRUNE1, PRX, PSAP, PSAT1, PSEN1, PSEN2, PSENEN, PSIP1, PSMB10, PSMB4, PSMB8, PSMB9, PSMC3, PSMC3IP,
PSMD12, PSMG2, PSPH, PSTPIP1, PTCD3, PTCH1, PTCH2, PTCHD1, PTDSS1, PTEN, PTF1A, PTGDR, PTGIS, PTH, PTH1R, PTHLH, PTK2, PTK2B, PTPN11, PTPN14, PTPN22, PTPN23, PTPRC, PTPRF, PTPRN,
PTPRN2, PTPRO, PTRH2, PTS, PUF60, PUM1, PURA, PUS1, PUS3, PUS7, PXDN, PYCR1, PYCR2, PYGL, PYGM, PYROXD1, PYURF, QARS1, QDPR, QRICH1, QRICH2, QRSL1, RAB11B, RAB18, RAB23,
RAB27A, RAB28, RAB33B, RAB39B, RAB3GAP1, RAB3GAP2, RAB5IF, RAB7A, RABGAP1L, RABL3, RAC1, RAC2, RAC3, RACGAP1, RAD21, RAD50, RAD51, RAD51B, RAD51C, RAD51D, RAF1, RAG1, RAG2, RAI1, RALA,
RALGAPA1, RALGPS2, RANBP2, RAP1GDS1, RAPGEF2, RAPSN, RARA, RARB, RARS1, RARS2, RASA1, RASGRP1, RASGRP2, RASSF8, RAX, RAX2, RB1, RBBP8, RBCK1, RBL2, RBM10, RBM12, RBM15, RBM20, RBM28,
RBM8A, RBMX, RBP3, RBP4, RBPJ, RC3H1, RCBTB1, RCC1L, RD3, RDH11, RDH12, RDH5, RDX, REC114, RECQL4, REEP1, REEP2, REEP6, REL, RELA, RELB, RELN, RELT, REN, REPS1,
RERE, REST, RET, RETREG1, RFC1, RFC2, RFT1, RFWD3, RFX5, RFX6, RFXANK, RFXAP, RGR, RGS4, RGS9, RGS9BP, RHAG, RHBDF2, RHCE, RHD, RHO, RHOA, RHOBTB2, RHOH, RIC1,
RIGI, RILPL1, RIMS1, RIMS2, RIN2, RINT1, RIPK1, RIPK4, RIPOR2, RIPPLY2, RIT1, RLBP1, RLIM, RMI2, RMND1, RMP64, RNASEH1, RNASEH2A, RNASEH2B, RNASEH2C, RNASET2, RNF113A, RNF125, RNF13, RNF139,
RNF146, RNF168, RNF170, RNF2, RNF212, RNF213, RNF216, RNF220, RNF43, RNF6, RNPC3, ROBO2, ROBO3, ROBO4, ROGDI, ROM1, ROR1, ROR2, RORA, RORB, RORC, ROS1, RP1, RP1L1, RP2,
RP9, RPA1, RPE65, RPGR, RPGRIP1, RPGRIP1L, RPIA, RPL10, RPL10L, RPL11, RPL13, RPL15, RPL18, RPL21, RPL26, RPL27, RPL35, RPL35A, RPL3L, RPL5, RPL7A, RPS10, RPS15A, RPS17, RPS19,
RPS23, RPS24, RPS26, RPS27, RPS28, RPS29, RPS6KA3, RPS7, RPSA, RRAGC, RRAS2, RRM2B, RRP7A, RS1, RSPH1, RSPH4A, RSPH9, RSPO1, RSPO2, RSPO4, RSPRY1, RSRC1, RTEL1, RTN2, RTN4IP1,
RTN4R, RTTN, RUBCN, RUNX1, RUNX1T1, RUNX2, RUSC2, RXFP2, RXYLT1, RYR1, RYR2, S1PR2, SAA1, SAA2, SACK1D, SACK1H, SACS, SAG, SALL1, SALL2, SALL4, SAMD12, SAMD9, SAMD9L, SAMHD1,
SAR1B, SARDH, SARS1, SARS2, SASH1, SASH3, SASS6, SAT1, SATB1, SATB2, SBDS, SBF1, SBF2, SC5D, SCAPER, SCARB2, SCARF2, SCD5, SCN10A, SCN11A, SCN1A, SCN1B, SCN2A, SCN2B, SCN3A,
SCN3B, SCN4A, SCN4B, SCN5A, SCN8A, SCN9A, SCNN1A, SCNN1B, SCNN1G, SCO1, SCO2, SCP2, SCRIB, SCUBE3, SCYL1, SCYL2, SDCCAG8, SDHA, SDHAF1, SDHAF2, SDHB, SDHC, SDHD, SDR9C7, SEC23A,
SEC23B, SEC24D, SEC31A, SEC61A1, SEC61B, SEC63, SECISBP2, SELENBP1, SELENOI, SELENON, SELENOT, SELP, SEMA3A, SEMA4A, SEMA6B, SEMA7A, SEPSECS, SEPTIN11, SEPTIN12, SEPTIN9, SERAC1, SERPINA1, SERPINA6, SERPINB6, SERPINB7,
SERPINB8, SERPINC1, SERPIND1, SERPINE1, SERPINF1, SERPINF2, SERPING1, SERPINH1, SERPINI1, SET, SETBP1, SETD1A, SETD1B, SETD2, SETD5, SETX, SF3B2, SF3B4, SFPQ, SFRP4, SFTPA1, SFTPA2, SFTPB, SFTPC, SFXN4,
SGCA, SGCB, SGCD, SGCE, SGCG, SGMS2, SGO1, SGPL1, SGSH, SH2B3, SH2D1A, SH3BGRL, SH3BP2, SH3GL1, SH3KBP1, SH3PXD2B, SH3TC2, SHANK2, SHH, SHMT2, SHOC1, SHOC2, SHOX, SHPK, SHQ1,
SHROOM4, SI, SIAE, SIAH1, SIGMAR1, SIK1, SIK3, SIL1, SIN3A, SIPA1L3, SIX1, SIX3, SIX5, SIX6, SKI, SKIC2, SKIC3, SLC10A1, SLC10A2, SLC10A7, SLC11A2, SLC12A1, SLC12A2, SLC12A3, SLC12A5,
SLC12A6, SLC12A8, SLC13A3, SLC13A5, SLC16A1, SLC16A12, SLC16A13, SLC16A2, SLC17A5, SLC17A8, SLC17A9, SLC18A2, SLC18A3, SLC19A1, SLC19A2, SLC19A3, SLC1A1, SLC1A2, SLC1A3, SLC1A4, SLC20A2, SLC22A12, SLC22A4, SLC22A5, SLC24A1,
SLC24A4, SLC24A5, SLC25A1, SLC25A10, SLC25A11, SLC25A12, SLC25A13, SLC25A15, SLC25A19, SLC25A20, SLC25A21, SLC25A22, SLC25A24, SLC25A26, SLC25A3, SLC25A32, SLC25A38, SLC25A4, SLC25A42, SLC25A46, SLC26A1, SLC26A2, SLC26A3, SLC26A4, SLC26A5,
SLC26A8, SLC27A4, SLC28A1, SLC29A3, SLC2A1, SLC2A10, SLC2A2, SLC2A4, SLC2A9, SLC30A10, SLC30A2, SLC30A9, SLC33A1, SLC34A1, SLC34A2, SLC34A3, SLC35A1, SLC35A2, SLC35A3, SLC35C1, SLC35D1, SLC36A2, SLC38A3, SLC38A8, SLC39A13,
SLC39A14, SLC39A4, SLC39A5, SLC39A7, SLC39A8, SLC3A1, SLC40A1, SLC41A1, SLC44A1, SLC44A4, SLC45A1, SLC45A2, SLC46A1, SLC49A4, SLC4A1, SLC4A11, SLC4A4, SLC51A, SLC51B, SLC52A1, SLC52A2, SLC52A3, SLC5A1, SLC5A2, SLC5A5,
SLC5A6, SLC5A7, SLC67A1, SLC6A1, SLC6A14, SLC6A17, SLC6A18, SLC6A19, SLC6A2, SLC6A20, SLC6A3, SLC6A5, SLC6A6, SLC6A8, SLC6A9, SLC7A14, SLC7A6OS, SLC7A7, SLC7A9, SLC9A1, SLC9A3, SLC9A6, SLC9A7, SLC9A9, SLCO1B1,
SLCO1B3, SLCO2A1, SLFN14, SLITRK1, SLITRK6, SLURP1, SLX4, SLX4IP, SMAD1, SMAD2, SMAD3, SMAD4, SMAD6, SMAD7, SMAD9, SMARCA2, SMARCA4, SMARCAD1, SMARCAL1, SMARCB1, SMARCC2, SMARCD1, SMARCD2, SMARCE1, SMC1A,
SMC3, SMCHD1, SMG8, SMG9, SMN1, SMN2, SMO, SMOC1, SMOC2, SMPD1, SMPD4, SMPX, SMS, SNAI2, SNAP25, SNAP29, SNCA, SNCAIP, SNIP1, SNRNP200, SNRPB, SNRPE, SNTA1, SNX10, SNX14,
SNX3, SOBP, SOCS1, SOCS3, SOD1, SOD2, SOHLH1, SON, SORD, SORL1, SORT1, SOS1, SOS2, SOST, SOX10, SOX11, SOX13, SOX17, SOX18, SOX2, SOX3, SOX4, SOX5, SOX6, SOX9,
SP110, SP7, SPACDR, SPAG1, SPAG17, SPARC, SPART, SPAST, SPATA16, SPATA7, SPDYE1, SPECC1, SPECC1L, SPEF2, SPEG, SPEN, SPG11, SPG21, SPG7, SPHK2, SPI1, SPIDR, SPINK1, SPINK2, SPINK5,
SPINT2, SPNS2, SPOP, SPPL2A, SPR, SPRED1, SPRED2, SPRTN, SPRY2, SPRY4, SPTA1, SPTAN1, SPTB, SPTBN1, SPTBN2, SPTBN4, SPTLC1, SPTLC2, SQOR, SQSTM1, SRC, SRCAP, SRD5A2, SRD5A3, SREBF1,
SRGAP1, SRGAP2, SRGAP3, SRP54, SRP72, SRPX2, SRY, SS18, SSBP1, SSR4, SSUH2, SSX1, SSX2, SSX2B, ST14, ST3GAL3, ST3GAL5, ST6GALNAC1, STAC3, STAG1, STAG2, STAG3, STAMBP, STAR, STAT1,
STAT2, STAT3, STAT4, STAT5B, STEAP3, STEEP1, STIL, STIM1, STING1, STK10, STK11, STK36, STK4, STN1, STOX1, STRA6, STRADA, STRC, STT3A, STT3B, STUB1, STX11, STX16, STX1A, STX1B,
STX3, STXBP1, STXBP2, SUCLA2, SUCLG1, SUFU, SUGCT, SULT2B1, SUMF1, SUMO1, SUMO4, SUN5, SUOX, SUPT16H, SURF1, SUZ12, SVBP, SVIL, SYCE1, SYCP2, SYCP3, SYK, SYN1, SYN2, SYNE1,
SYNE2, SYNE4, SYNGAP1, SYNJ1, SYP, SYT1, SYT14, SYT2, SYVN1, SZT2, TAB2, TAC3, TACO1, TACR3, TACSTD2, TAF1, TAF13, TAF15, TAF2, TAF4B, TAF6, TAF8, TAFAZZIN, TAL1, TAL2,
TALDO1, TANC2, TANGO2, TAOK1, TAP1, TAP2, TAPBP, TAPT1, TARDBP, TARS1, TARS2, TASL, TASP1, TAT, TBC1D20, TBC1D23, TBC1D24, TBC1D2B, TBC1D4, TBC1D7, TBC1D8B, TBCD, TBCE, TBCK, TBK1,
TBL1X, TBL1XR1, TBL1Y, TBL2, TBP, TBR1, TBX1, TBX15, TBX18, TBX19, TBX2, TBX20, TBX21, TBX22, TBX3, TBX4, TBX5, TBX6, TBXA2R, TBXAS1, TBXT, TCAP, TCEA1, TCF12, TCF20,
TCF3, TCF4, TCF7L2, TCHH, TCIRG1, TCL1A, TCN2, TCOF1, TCTA, TCTN1, TCTN2, TCTN3, TDO2, TDP1, TDP2, TDRD7, TDRD9, TEAD1, TECPR2, TECR, TECRL, TECTA, TEK, TELO2, TENM3,
TENM4, TENT5A, TERB1, TERB2, TERT, TET1, TET2, TET3, TEX11, TEX14, TEX15, TF, TFAM, TFAP2A, TFAP2B, TFB1M, TFE3, TFG, TFPT, TFR2, TFRC, TG, TGDS, TGFB2, TGFB3,
TGFBI, TGFBR1, TGFBR2, TGIF1, TGM1, TGM2, TGM3, TGM5, TGM6, TH, THADA, THAP1, THBD, THBS2, THG1L, THOC2, THOC6, THPO, THRA, THRB, THSD1, THSD4, THSD7A, THUMPD1, TIA1,
TIAM1, TICAM1, TIE1, TIMELESS, TIMM22, TIMM50, TIMM8A, TIMMDC1, TIMP3, TINF2, TJP2, TK2, TKFC, TKT, TLCD3B, TLE6, TLK2, TLL1, TLR3, TLR5, TLR7, TLR8, TLX1, TM4SF20, TMC1,
TMC6, TMC8, TMCO1, TMEM106B, TMEM107, TMEM114, TMEM126A, TMEM126B, TMEM127, TMEM132E, TMEM138, TMEM147, TMEM165, TMEM175, TMEM216, TMEM218, TMEM222, TMEM230, TMEM231, TMEM237, TMEM240, TMEM260, TMEM263, TMEM38B, TMEM43,
TMEM53, TMEM63A, TMEM63C, TMEM65, TMEM67, TMEM70, TMEM79, TMEM87B, TMEM94, TMEM98, TMIE, TMLHE, TMPRSS15, TMPRSS3, TMPRSS5, TMPRSS6, TMTC3, TMX2, TNC, TNF, TNFAIP3, TNFRSF10B, TNFRSF11A, TNFRSF11B, TNFRSF13B,
TNFRSF13C, TNFRSF17, TNFRSF1A, TNFRSF4, TNFSF11, TNFSF4, TNIK, TNNC1, TNNI2, TNNI3, TNNI3K, TNNT1, TNNT2, TNNT3, TNPO2, TNPO3, TNR, TNRC6A, TNRC6B, TNXB, TOE1, TOGARAM1, TOM1, TONSL, TOP1,
TOP2B, TOP3A, TOP6BL, TOPORS, TOR1A, TOR1AIP1, TP53, TP53BP1, TP53RK, TP63, TP73, TPH2, TPI1, TPK1, TPM1, TPM2, TPM3, TPO, TPP1, TPP2, TPR, TPRKB, TPRN, TPSAB1, TRAC,
TRAF3, TRAF3IP2, TRAF7, TRAIP, TRAK1, TRAPPC10, TRAPPC11, TRAPPC12, TRAPPC14, TRAPPC2, TRAPPC2L, TRAPPC4, TRAPPC6B, TRAPPC9, TRDN, TREH, TREM2, TREX1, TRHR, TRIM2, TRIM24, TRIM27, TRIM32, TRIM33, TRIM36,
TRIM37, TRIM44, TRIM71, TRIM8, TRIO, TRIOBP, TRIP11, TRIP12, TRIP13, TRIP4, TRIT1, TRMT1, TRMT10A, TRMT10C, TRMT5, TRMU, TRNT1, TRPA1, TRPC3, TRPC6, TRPM1, TRPM4, TRPM6, TRPM7, TRPS1,
TRPV3, TRPV4, TRPV6, TRRAP, TSC1, TSC2, TSEN15, TSEN2, TSEN34, TSEN54, TSFM, TSGA10, TSHB, TSHR, TSHZ1, TSHZ3, TSPAN12, TSPAN7, TSPEAR, TSPY1, TSPYL1, TSR2, TTBK2, TTC12, TTC19,
TTC21A, TTC21B, TTC29, TTC5, TTC7A, TTC8, TTI2, TTLL5, TTN, TTPA, TTR, TUB, TUBA1A, TUBA3D, TUBA4A, TUBA8, TUBB, TUBB1, TUBB2A, TUBB2B, TUBB3, TUBB4A, TUBB4B, TUBB6, TUBB8,
TUBG1, TUBGCP2, TUBGCP4, TUBGCP6, TUFM, TULP1, TULP3, TUSC3, TWF1, TWIST1, TWIST2, TWNK, TXN2, TXNDC15, TXNL4A, TXNRD2, TYK2, TYMP, TYR, TYROBP, TYRP1, U2AF1, UBA1, UBA2, UBA5,
UBAP1, UBAP2, UBE2A, UBE2QL1, UBE2T, UBE3A, UBE3B, UBE4A, UBIAD1, UBQLN2, UBQLN4, UBR1, UBR7, UBTF, UCHL1, UCP3, UFC1, UFM1, UFSP2, UGDH, UGP2, UGT1A1, UHRF1, UHRF2, ULK4,
UMOD, UMPS, UNC119, UNC13D, UNC45A, UNC45B, UNC5C, UNC80, UNC93B1, UNG, UPB1, UPF3B, UPK3A, UQCC2, UQCC3, UQCRB, UQCRC1, UQCRC2, UQCRFS1, UQCRQ, UROC1, UROD, UROS, USB1, USF1,
USH1C, USH1G, USH2A, USP16, USP18, USP27X, USP45, USP53, USP6, USP7, USP8, USP9X, USP9Y, UVRAG, UVSSA, VAC14, VAMP1, VAMP2, VANGL1, VANGL2, VAPB, VARS1, VARS2, VAX1, VCAN,
VCL, VCP, VDR, VEGFA, VEGFC, VHL, VIL1, VIM, VIPAS39, VKORC1, VLDLR, VMA12, VMA21, VMA22, VPS13A, VPS13B, VPS13C, VPS13D, VPS16, VPS33A, VPS33B, VPS35, VPS35L, VPS37A, VPS37D,
VPS41, VPS45, VPS4A, VPS50, VPS51, VPS53, VRK1, VSX1, VSX2, VWA1, VWA3B, VWF, WAC, WARS1, WARS2, WAS, WASF1, WASHC4, WASHC5, WBP11, WBP2, WDCP, WDFY3, WDPCP, WDR1,
WDR11, WDR19, WDR26, WDR35, WDR37, WDR4, WDR45, WDR45B, WDR62, WDR72, WDR73, WDR81, WEE2, WFS1, WHR1, WHRN, WIPF1, WIPI2, WLS, WNK1, WNK4, WNT1, WNT10A, WNT10B, WNT2B,
WNT3, WNT4, WNT5A, WNT7A, WRAP53, WRN, WT1, WWOX, XBP1, XDH, XIAP, XK, XPA, XPC, XPNPEP2, XPNPEP3, XPR1, XRCC1, XRCC2, XRCC3, XRCC4, XYLT1, XYLT2, YAP1, YARS1,
YARS2, YEATS2, YIF1B, YIPF5, YME1L1, YRDC, YWHAG, YY1, YY1AP1, ZAP70, ZBTB11, ZBTB16, ZBTB18, ZBTB20, ZBTB24, ZBTB42, ZBTB7A, ZC3H12A, ZC3H12D, ZC3H14, ZC4H2, ZCCHC8, ZDHHC15, ZDHHC9, ZEB1,
ZEB2, ZFHX2, ZFHX4, ZFP36L2, ZFP57, ZFPM2, ZFTA, ZFYVE19, ZFYVE26, ZFYVE27, ZIC1, ZIC2, ZIC3, ZMIZ1, ZMPSTE24, ZMYM2, ZMYM3, ZMYND10, ZMYND11, ZMYND15, ZMYND8, ZNF141, ZNF142, ZNF148, ZNF292,
ZNF320, ZNF335, ZNF341, ZNF407, ZNF408, ZNF41, ZNF423, ZNF462, ZNF469, ZNF513, ZNF521, ZNF526, ZNF644, ZNF687, ZNF699, ZNF703, ZNF711, ZNF713, ZNF750, ZNF81, ZNFX1, ZNG1A, ZNHIT3, ZP1, ZP2,
ZP3, ZPBP, ZPR1, ZSWIM6, ZSWIM7
